regulation of TORC1 signaling
Caenorhabditis elegans, Gene Ontology annotations

Any process that modulates the frequency, rate or extent of TORC1 signaling.

Identifier: GO:1903432
Synonyms: regulation of TORC1 signal transduction
Parent terms: is a regulation of TOR signaling
Regulates: regulates TORC1 signaling
Child terms with annotated genes: negative regulation of TORC1 signaling (7); positive regulation of TORC1 signaling (15)
Aspect: biological process
Evidence codes: IBA biological aspect of ancestor

Genes annotated directly (1):
- alfa-1 (ALS/FTD Associated gene homolog): involved in, IBA

Further genes annotated to more specific terms (22):
- lmtr-2 (Ragulator complex protein LAMTOR2 homolog)
- lmtr-5 (Late endosomal/lysosomal adaptor and MAPK and MTOR activator 5)
- ragc-1 (Ras-related GTP-binding protein C)
- raga-1 (GTP-binding protein)
- wac-1.1 (WW domain-containing protein)
- mel-26 (Protein maternal effect lethal 26;Protein roadkill)
- cyk-3 (Ubiquitin carboxyl-terminal hydrolase cyk-3)
- F54B3.1 (Protein SZT2)
- rheb-1 (GTP-binding protein Rheb homolog 1)
- sesn-1 (Sestrin homolog)
- otub-4 (ubiquitinyl hydrolase 1)
- flcn-1 (Folliculin;Folliculin DENN domain-containing protein;UDENN FLCN/SMCR8-type domain-containing protein)
- prk-2 (Serine/threonine-protein kinase prk-2)
- F39C12.1 (GATOR2 complex protein MIO zinc-ribbon like domain-containing protein)
- atx-3 (Ataxin-3 homolog)
- aak-1 (5'-AMP-activated protein kinase catalytic subunit alpha-1)
- npp-18 (Nucleoporin SEH1)
- aak-2 (5'-AMP-activated protein kinase catalytic subunit alpha-2)
- lmtr-3 (Late endosomal/lysosomal adaptor and MAPK and MTOR activator 5)
- nprl-2 (Nitrogen permease regulator 2)
- T26C12.3 (RING-type domain-containing protein)
- nprl-3 (GATOR complex protein NPRL3)
